Organism: Homo sapiens
Source: miEAA, miRWalk GO mature

microRNAs (59):
- hsa-miR-877-3p
- hsa-miR-335-5p
- hsa-miR-124-3p
- hsa-miR-15b-5p
- hsa-miR-96-5p
- hsa-miR-9-5p
- hsa-miR-93-5p
- hsa-miR-324-3p
- hsa-miR-16-5p
- hsa-miR-10a-5p
- hsa-miR-1-3p
- hsa-miR-27b-3p
- hsa-miR-877-5p
- hsa-miR-339-5p
- hsa-miR-340-5p
- hsa-miR-106a-5p
- hsa-miR-130b-5p
- hsa-miR-148a-3p
- hsa-let-7f-5p
- hsa-miR-25-3p
- hsa-miR-18a-3p
- hsa-miR-484
- hsa-miR-215-5p
- hsa-let-7b-5p
- hsa-miR-29c-3p
- hsa-miR-7-5p
- hsa-miR-26b-5p
- hsa-miR-30a-5p
- hsa-miR-130b-3p
- hsa-miR-455-3p
- hsa-miR-192-5p
- hsa-miR-320a-3p
- hsa-miR-222-3p
- hsa-miR-19b-3p
- hsa-miR-423-5p
- hsa-miR-93-3p
- hsa-miR-26a-5p
- hsa-miR-375-3p
- hsa-miR-155-5p
- hsa-miR-615-3p
- hsa-miR-183-5p
- hsa-miR-18a-5p
- hsa-miR-92a-3p
- hsa-miR-224-5p
- hsa-miR-744-5p
- hsa-miR-324-5p
- hsa-miR-34a-5p
- hsa-miR-31-5p
- hsa-miR-328-3p
- hsa-miR-205-5p
- hsa-miR-149-5p
- hsa-miR-21-5p
- hsa-miR-148b-3p
- hsa-miR-98-5p
- hsa-miR-23b-3p
- hsa-miR-29a-3p
- hsa-miR-18b-5p
- hsa-miR-151a-5p
- hsa-miR-30b-5p

microRNA set: GO0008021 synaptic vesicle
